Septo-optic dysplasia
Homo sapiens, Human Phenotype Ontology gene annotations

Underdevelopment of the optic nerve and absence of the septum pellucidum.

Identifier: HP:0100842
Synonyms: De Morsier syndrome
Parent terms: is a Optic nerve hypoplasia; is a Absent septum pellucidum

Genes with this phenotype in their diseases (24):
- FAAP100 (FA core complex associated protein 100): Fanconi anemia complementation group X (OMIM:621258, 1/2)
- SOX2 (SRY-box transcription factor 2): Septo-optic dysplasia spectrum (ORPHA:3157, very frequent)
- POU1F1 (POU class 1 homeobox 1): Combined pituitary hormone deficiencies, genetic forms (ORPHA:95494, very rare)
- RSPO2 (R-spondin 2): Tetraamelia-multiple malformations syndrome (ORPHA:3301, frequent)
- STAG2 (STAG2 cohesin complex component): Holoprosencephaly 13, X-linked (OMIM:301043, 1/12)
- WDR11 (WD repeat domain 11): Pituitary stalk interruption syndrome (ORPHA:95496, occasional)
- LHX4 (LIM homeobox 4): Combined pituitary hormone deficiencies, genetic forms (ORPHA:95494, very rare); Pituitary stalk interruption syndrome (ORPHA:95496, occasional)
- OTX2 (orthodenticle homeobox 2): Combined pituitary hormone deficiencies, genetic forms (ORPHA:95494, very rare); Septo-optic dysplasia spectrum (ORPHA:3157, very frequent)
- GLI2 (GLI family zinc finger 2): Combined pituitary hormone deficiencies, genetic forms (ORPHA:95494, very rare)
- PROKR2 (prokineticin receptor 2): Pituitary stalk interruption syndrome (ORPHA:95496, occasional); Septo-optic dysplasia spectrum (ORPHA:3157, very frequent)
- MAU2 (MAU2 sister chromatid cohesion factor): Cornelia de Lange syndrome 7 (OMIM:621570, 1/16)
- GPR161 (G protein-coupled receptor 161): Pituitary stalk interruption syndrome (ORPHA:95496, occasional)
- ARNT2 (aryl hydrocarbon receptor nuclear translocator 2): Septo-optic dysplasia spectrum (ORPHA:3157, very frequent)
- CDC42BPB (CDC42 binding protein kinase beta): Chilton-Okur-Chung neurodevelopmental syndrome (OMIM:619841, 1/12)
- TBX4 (T-box transcription factor 4): Tetraamelia-multiple malformations syndrome (ORPHA:3301, frequent)
- FGFR1 (fibroblast growth factor receptor 1): Septo-optic dysplasia spectrum (ORPHA:3157, very frequent)
- ROBO1 (roundabout guidance receptor 1): Pituitary stalk interruption syndrome (ORPHA:95496, occasional)
- PROP1 (PROP paired-like homeobox 1): Combined pituitary hormone deficiencies, genetic forms (ORPHA:95494, very rare)
- CDON (cell adhesion associated, oncogene regulated): Pituitary stalk interruption syndrome (ORPHA:95496, occasional)
- HESX1 (HESX homeobox 1): Combined pituitary hormone deficiencies, genetic forms (ORPHA:95494, very rare); Pituitary stalk interruption syndrome (ORPHA:95496, occasional); Septo-optic dysplasia spectrum (ORPHA:3157, very frequent)
- FOXA2 (forkhead box A2): Combined pituitary hormone deficiencies, genetic forms (ORPHA:95494, very rare)
- SOX3 (SRY-box transcription factor 3): Septo-optic dysplasia spectrum (ORPHA:3157, very frequent)
- WNT3 (Wnt family member 3): Tetraamelia-multiple malformations syndrome (ORPHA:3301, frequent)
- PTBP1 (polypyrimidine tract binding protein 1): STAD syndrome (OMIM:621495, 1/1)
